Organism: Mus musculus
Source: Alliance of Genome Resources disease annotations
Evidence codes: TAS traceable author statement

Associated genes (2):
- Slx1b (structure-specific endonuclease subunit SLX1B): implicated, TAS (Slx1b<tm1.1Jrou>) PMID:24076219
- Slx4 (SLX4 structure-specific endonuclease subunit): implicated, TAS (Slx4<tm1.2Jrou>) PMID:24076219

Disease: Fanconi-like syndrome
A syndrome characterized by pancytopenia, immune deficiency and cutaneous malignancies.
Identifier: DOID:0090066
Parent terms: is a pancytopenia; is a primary immunodeficiency disease; is a Delayed Hypersensitivity; is a Skin Neoplasms
